Organism: Homo sapiens
Source: Human Phenotype Ontology gene annotations

Genes with this phenotype in their diseases (39):
- DMXL2 (Dmx like 2): Polyendocrine-polyneuropathy syndrome (ORPHA:453533, occasional); polyendocrine-polyneuropathy syndrome (OMIM:616113, 3/3)
- CRIPTO (cripto, EGF-CFC family member): Semilobar holoprosencephaly (ORPHA:220386, occasional); Midline interhemispheric variant of holoprosencephaly (ORPHA:93926, occasional); Lobar holoprosencephaly (ORPHA:93924, occasional); 1 more
- KATNIP (katanin interacting protein): Joubert syndrome 26 (OMIM:616784)
- DLL1 (delta like canonical Notch ligand 1): Semilobar holoprosencephaly (ORPHA:220386, occasional); Midline interhemispheric variant of holoprosencephaly (ORPHA:93926, occasional); Lobar holoprosencephaly (ORPHA:93924, occasional); 1 more
- PTCH1 (patched 1): Semilobar holoprosencephaly (ORPHA:220386, occasional); Midline interhemispheric variant of holoprosencephaly (ORPHA:93926, occasional); Lobar holoprosencephaly (ORPHA:93924, occasional); 1 more
- SHH (sonic hedgehog signaling molecule): Semilobar holoprosencephaly (ORPHA:220386, occasional); Midline interhemispheric variant of holoprosencephaly (ORPHA:93926, occasional); Lobar holoprosencephaly (ORPHA:93924, occasional); 1 more
- SNRPN (small nuclear ribonucleoprotein polypeptide N): Prader-Willi syndrome due to paternal deletion of 15q11q13 type 2 (ORPHA:177904, frequent); Prader-Willi syndrome due to paternal deletion of 15q11q13 type 1 (ORPHA:177901, frequent); Prader-Willi syndrome due to maternal uniparental disomy of chromosome 15 (ORPHA:98754, occasional)
- TBL1X (transducin beta like 1 X-linked): hypothyroidism, congenital, nongoitrous, 8 (OMIM:301033)
- IRS4 (insulin receptor substrate 4): hypothyroidism, congenital, nongoitrous, 9 (OMIM:301035)
- PLCH1 (phospholipase C eta 1): Alobar holoprosencephaly (ORPHA:93925, occasional)
- FGF8 (fibroblast growth factor 8): Semilobar holoprosencephaly (ORPHA:220386, occasional); Midline interhemispheric variant of holoprosencephaly (ORPHA:93926, occasional); Lobar holoprosencephaly (ORPHA:93924, occasional); 1 more
- MAGEL2 (MAGE family member L2): Prader-Willi syndrome due to paternal deletion of 15q11q13 type 2 (ORPHA:177904, frequent); Prader-Willi syndrome due to paternal deletion of 15q11q13 type 1 (ORPHA:177901, frequent); Schaaf-Yang syndrome (ORPHA:398069, occasional); 1 more
- NODAL (nodal growth differentiation factor): Semilobar holoprosencephaly (ORPHA:220386, occasional); Midline interhemispheric variant of holoprosencephaly (ORPHA:93926, occasional); Lobar holoprosencephaly (ORPHA:93924, occasional); 1 more
- NDN (necdin, MAGE family member): Prader-Willi syndrome due to paternal deletion of 15q11q13 type 2 (ORPHA:177904, frequent); Prader-Willi syndrome due to paternal deletion of 15q11q13 type 1 (ORPHA:177901, frequent); Prader-Willi syndrome due to maternal uniparental disomy of chromosome 15 (ORPHA:98754, occasional)
- SIX3 (SIX homeobox 3): Semilobar holoprosencephaly (ORPHA:220386, occasional); Midline interhemispheric variant of holoprosencephaly (ORPHA:93926, occasional); Lobar holoprosencephaly (ORPHA:93924, occasional); 1 more
- GNAQ (G protein subunit alpha q): Sturge-Weber syndrome (ORPHA:3205, occasional)
- FGFR1 (fibroblast growth factor receptor 1): Semilobar holoprosencephaly (ORPHA:220386, occasional); Lobar holoprosencephaly (ORPHA:93924, occasional)
- EIF2AK3 (eukaryotic translation initiation factor 2 alpha kinase 3): Wolcott-Rallison syndrome (ORPHA:1667, occasional)
- SETBP1 (SET binding protein 1): Schinzel-Giedion syndrome (ORPHA:798, very rare)
- RPL10 (ribosomal protein L10): intellectual developmental disorder, X-linked, syndromic 35 (OMIM:300998, 1/2)
- SMC1A (structural maintenance of chromosomes 1A): Semilobar holoprosencephaly (ORPHA:220386, occasional)
- SEL1L (SEL1L adaptor subunit of SYVN1 ubiquitin ligase): neurodevelopmental disorder with hypotonia, poor growth, dysmorphic facies, and agammaglobulinemia (OMIM:621068, 1/1)
- TGIF1 (TGFB induced factor homeobox 1): Semilobar holoprosencephaly (ORPHA:220386, occasional); Midline interhemispheric variant of holoprosencephaly (ORPHA:93926, occasional); Lobar holoprosencephaly (ORPHA:93924, occasional); 1 more
- ROBO1 (roundabout guidance receptor 1): neurooculorenal syndrome (OMIM:620305, 1/1)
- CPE (carboxypeptidase E): BDV syndrome (OMIM:619326, 2/3)
- DISP1 (dispatched RND transporter family member 1): Semilobar holoprosencephaly (ORPHA:220386, occasional); Midline interhemispheric variant of holoprosencephaly (ORPHA:93926, occasional); Lobar holoprosencephaly (ORPHA:93924, occasional); 1 more
- STIL (STIL centriolar assembly protein): Semilobar holoprosencephaly (ORPHA:220386, occasional); Midline interhemispheric variant of holoprosencephaly (ORPHA:93926, occasional); Lobar holoprosencephaly (ORPHA:93924, occasional); 1 more
- CDON (cell adhesion associated, oncogene regulated): Semilobar holoprosencephaly (ORPHA:220386, occasional); Midline interhemispheric variant of holoprosencephaly (ORPHA:93926, occasional); Lobar holoprosencephaly (ORPHA:93924, occasional); 1 more
- GAS1 (growth arrest specific 1): Semilobar holoprosencephaly (ORPHA:220386, occasional); Midline interhemispheric variant of holoprosencephaly (ORPHA:93926, occasional); Lobar holoprosencephaly (ORPHA:93924, occasional); 1 more
- GLI2 (GLI family zinc finger 2): Semilobar holoprosencephaly (ORPHA:220386, occasional); Midline interhemispheric variant of holoprosencephaly (ORPHA:93926, occasional); Lobar holoprosencephaly (ORPHA:93924, occasional); 2 more
- NEXMIF (neurite extension and migration factor): X-linked intellectual disability, Cantagrel type (OMIM:300912, 1/2)
- NIN (ninein): Seckel syndrome 7 (OMIM:614851, 2/2)
- OTX2 (orthodenticle homeobox 2): syndromic microphthalmia type 5 (OMIM:610125, 1/1)
- FOXH1 (forkhead box H1): Semilobar holoprosencephaly (ORPHA:220386, occasional); Midline interhemispheric variant of holoprosencephaly (ORPHA:93926, occasional); Lobar holoprosencephaly (ORPHA:93924, occasional); 1 more
- STAG2 (STAG2 cohesin complex component): Semilobar holoprosencephaly (ORPHA:220386, occasional); Alobar holoprosencephaly (ORPHA:93925, occasional)
- SIM1 (SIM bHLH transcription factor 1): SIM1-related Prader-Willi-like syndrome (ORPHA:398079, occasional)
- ZIC2 (Zic family zinc finger 2): Semilobar holoprosencephaly (ORPHA:220386, occasional); Midline interhemispheric variant of holoprosencephaly (ORPHA:93926, occasional); Lobar holoprosencephaly (ORPHA:93924, occasional); 1 more
- INSR (insulin receptor): Donohue syndrome (ORPHA:508, occasional)
- OCA2 (OCA2 melanosomal transmembrane protein): Prader-Willi syndrome due to paternal deletion of 15q11q13 type 2 (ORPHA:177904, frequent); Prader-Willi syndrome due to paternal deletion of 15q11q13 type 1 (ORPHA:177901, frequent); Prader-Willi syndrome due to maternal uniparental disomy of chromosome 15 (ORPHA:98754, occasional)

Further genes annotated to more specific terms (38):
- TRHR (thyrotropin releasing hormone receptor)
- SUFU (SUFU negative regulator of hedgehog signaling)
- GPR101 (G protein-coupled receptor 101)
- SMARCE1 (SWI/SNF related BAF chromatin remodeling complex subunit E1)
- PCSK1 (proprotein convertase subtilisin/kexin type 1)
- AKT1 (AKT serine/threonine kinase 1)
- BRAF (B-Raf proto-oncogene, serine/threonine kinase)
- HID1 (HID1 domain containing)
- SMARCB1 (SWI/SNF related BAF chromatin remodeling complex subunit B1)
- MEN1 (menin 1)
- LEPR (leptin receptor)
- TMEM67 (transmembrane protein 67)
- AIP (AHR interacting HSP90 co-chaperone)
- POU3F4 (POU class 3 homeobox 4)
- TERT (telomerase reverse transcriptase)
- LHX4 (LIM homeobox 4)
- RBM28 (RNA binding motif protein 28)
- CDH23 (cadherin related 23)
- PROP1 (PROP paired-like homeobox 1)
- FOXA2 (forkhead box A2)
- LEP (leptin)
- NF2 (NF2, moesin-ezrin-radixin like (MERLIN) tumor suppressor)
- TSHB (thyroid stimulating hormone subunit beta)
- BAP1 (BRCA1 associated deubiquitinase 1)
- TRAF7 (TNF receptor associated factor 7)
- GLI3 (GLI family zinc finger 3)
- HESX1 (HESX homeobox 1)
- SMO (smoothened, frizzled class receptor)
- POU1F1 (POU class 1 homeobox 1)
- POMC (proopiomelanocortin)
- LHX3 (LIM homeobox 3)
- PIK3CA (phosphatidylinositol-4,5-bisphosphate 3-kinase catalytic subunit alpha)
- PDGFB (platelet derived growth factor subunit B)
- FEM1B (fem-1 homolog B)
- SOX3 (SRY-box transcription factor 3)
- PRKAR1A (protein kinase cAMP-dependent type I regulatory subunit alpha)
- CTNNB1 (catenin beta 1)
- ARNT2 (aryl hydrocarbon receptor nuclear translocator 2)

Phenotype: Central hypothyroidism
A type of hypothyroidism due to an insufficient stimulation of an otherwise normal thyroid gland. Central hypothyroidism is caused by either pituitary (secondary hypothyroidism) or hypothalamic (tertiary hypothyroidism) defects.
Identifier: HP:0011787
Parent terms: is a Hypothyroidism
Child terms with annotated genes: Hypothalamic hypothyroidism (11); Pituitary hypothyroidism (40)
